# Sp7 (Sp7 transcription factor 7) (part 3 of 3)

Organism: Mus musculus
Source: TFLink, small- and large-scale evidence

Targets, continued:
Mboat7, Cep19, Actr3b, Blzf1, Ppp2r1a, Slu7, Rbfox3, Zfp386, Fyco1, Gskip, Npc1, Igf1, Disp2, Selenos, Hivep1, Rnaseh1, Ppp2r3a, Chst8, Syt12, Dpy19l1, Nadk, Esf1, Alpl, Rab7b, Cd63,
Fcho2, Mbd2, Polr3b, Prpf18, C1ra, Calhm5, Tmem80, Lhpp, Zfp593, Mrpl33, Cd2, Tcte2, Rhobtb1, Ccdc83, Krt14, Elac2, Agap1, Naa40, Tor1aip2, Acp2, Fam204a, Anapc4, Grb14, Scn2a, Dlgap4,
Rhcg, Lamtor4, Acsbg3, Mcmbp, Klhl22, Coro6, Megf9, Naf1, Prdx1, Lrrk1, H2bc3, Capza1, Cant1, Ttc28, Polr3h, Zfp935, Trak1, Dclre1c, Csnk2b, Caap1, Adamts5, Ccdc88c, Mnt, Polr3e, Elf1,
Dhrs13, Tmx4, Dars1, D8Ertd738e, Ddx23, Mnat1, Mrpl58, Dhx30, Nfx1, BB014433, Adss1, Map7d1, Exo5, Grm2, Zfp574, Rmdn3, Mul1, Abi1, Ubqln2, Slc17a5, Skic3, Rbl1, Nbr1, Plekhf2, Rbbp5,
Tbc1d31, Depdc1a, Tmem94, Cggbp1, Mettl3, Marf1, Atxn2l, Alg5, Nsmce4a, Arfgap1, Chmp6, Larp4, Cnst, Psen2, Ndufs7, Mat2b, Zfx, Zfp27, Insc, Rbm4b, Osbpl10, Nup37, Cnot12, Zc3h12c, Cd320,
Nkiras2, Dhx9, Dnajb4, Mgp, Cers2, Adsl, Plekhg1, Smad6, Scgb1c1, Pprc1, Cenpa, Spdye4b, Tnfrsf11b, Fnip2, Afmid, Cpeb1, Nfe2l1, Ighmbp2, Slc4a2, Klhl21, Dbil5, Dtwd2, Tm9sf3, Phka2, C1galt1,
Cx3cl1, Use1, Csmd3, Tomm6, Gpsm2, Cebpd, Nup205, Gm9955, Sptlc1, Cchcr1, Inafm2, Sgpl1, Hspa13, Arhgef25, Kcnh6, Dync2i1, Bbs7, Rpl27, Vps45, Mob2, Mia2, Smtn, Zfp316, Trak2, Pikfyve,
Eif4g3, Vcpkmt, Gucd1, Esyt2, Stx4a, Lmf1, Fam124b, Sumf1, Aff4, Mosmo, Myo5a, Tbck, Eif3i, Ift38, Gpatch3, Gba2, Rrm2, Mtr, Adgra2, Emilin1, Marchf6, Dusp6, Stx7, Sack1f, Chd3,
Tbc1d8b, Ccdc162, Dhx36, Ctu1, Map3k11, Dph7, Dab2ip, Notum, Tbc1d10a, Col15a1, Cenpo, Abcb6, Cdnf, Telo2, Yeats4, Asns, Mapk3, Leng8, Kdm4a, Misp3, Sugp2, Eef2kmt, Kntc1, Eftud2, Igfbp4,
Dusp19, Mycbp2, Flnb, Flrt3, Mast2, Llgl1, Tiparp, Trmt1, Tmem140, Fam180a, Cc2d2a, Krit1, Eif3h, Arl13b, Cpne3, Ndufa10, Snip1, Asb4, Rab21, Pelp1, Pbld1, Rttn, Matn2, Tmem191, Desi1,
Mas1, Tgfb1, Eif3m, Naa50, Dop1b, Foxf1, Mtbp, Vamp2, Bglap2, Ufsp2, Cplx3, Nt5m, Bnip3l, Scfd1, Trip12, Prkra, C1qbp, Prdx4, Ampd2, Mob3b, Pcbp2, Tmem79, Otud3, Armc6, Psmc5,
Ppp4r3a, Zmym6, Crat, Zbtb25, Msmo1, Dag1, Malsu1, Zc2hc1a, Sp1, Zfp746, Sugt1, Lrrc1, Rpl27a, Dnai1, Fktn, Cited1, Cog3, Morn5, Eef1a1, Pcdh1, Ppm1d, Tmcc3, Phldb1, Ywhag, Serac1,
Mtmr6, Hoatz, Clec11a, Bloc1s5, Cdt1, Naa35, Aldh9a1, Ak6, Foxd2, Robo3, AI854703, Pdzd2, Kdm5d, Gli3, Htr1a, Tmem69, Arl5b, Gsdme, Tinf2, Fmc1, Atg4b, Sco2, Pip4p1, Plekha7, Eif3e,
Uqcc6, Aar2, Irs3, Tgtp1, Trub2, Nfkb2, Opn1sw, Snrnp48, Mtarc1, Gatad1, Dus2, Gon4l, Ibtk, Oga, Zfp768, Nabp1, Snx19, Mlycd, Pcnx3, Pwwp3a, Zfp384, Klhdc9, Ubap2l, Slc38a7, Gpi1,
P4ha2, Hnrnpd, Fastkd2, Pbx3, Cenps, Prpf31, Exoc1, Mertk, Il3ra, Smarce1, Mrpl34, Ammecr1l, Zfp729b, Pcdhga3, Adamts2, Gar1, Matn4, Slc15a4, Cacna1g, Angpt1, Cmtr1, Ppat, Inppl1, Dcaf1, Ndufb9,
2310057M21Rik, Coa6, Trabd, Dido1, Phf8, Krr1, Nup107, Terf2, Vps16, Eif5a, Kpnb1, Il1r1, Abca17, Snx7, Mycbpap, Dst, Wdr44, Cmya5, Nt5e, Gm4861, Tbc1d22a, Axin1, Trub1, Cdh11, Rnmt,
Lzts2, Kifc2, Dlx5, Sucla2, Ssbp1, Polr2j, Pigh, Nrbf2, Gga1, Pbld2, Icmt, Rab2a, Slc7a5, Mpg, Ppm1j, Nupr1, Plcb1, Syncrip, Zbtb48, Ptgfrn, Sec61b, Slc8b1, Ubxn7, Fam13b, Zmiz1,
Stn1, Cdc123, Smyd5, Sem1, Noxo1, Nipa2, Rpl29, Cd44, Emp3, Irf9, Cenpk, Six4, Reps1, Cdr2l, Pepd, Ss18l1, Pccb, Syf2, Serpinb8, Mrps12, Uap1, Fbxo6, Nphp3, Slc45a4, Capn7,
Psen1, Mtrex, Pcif1, Atxn7l2, Clec10a, Zfp948, Get1, Dram1, Tmem198b, Dpy30, Prkab1, Dynlrb1, Asic5, Crk, Dop1a, Cwc25, Exoc6, Midn, Myo1d, Sphk2, Bdkrb1, Tnip2, Nbas, Abhd14b, Socs1,
Mcm4, Sertad1, Gtf2f2, Gtf2h2, Ppp1r9a, Zc3h3, Rhbdd3, Gnl3l, Hmgcs1, Zpr1, Atp6v0b, Prkdc, Tspan6, Rab2b, Creb3, Usf1, Rasal2, Fbxl18, Man1b1, Pus10, Ppp1r13l, Ip6k1, Specc1, Zfp408, Ptov1,
Col5a1, Srsf2, Ddx52, Wdr25, Tardbp, Mgat1, Ddx51, Cdk8, Mill2, Ddx27, Prkag1, Ppp2r5a, Ptpn14, Nsun4, Nanos1, Map1a, Ccn5, Polr2h, Plec, Katnal1, Pdap1, Med20, Ago2, Fam219b, Mpv17,
Irs2, Ccar1, Tbc1d7, Smg8, Ogn, Gcc1, Ube2m, Garem1, Sass6, Parp11, Mrps14, Mrpl22, Snx17, Chek2, Gbp11, Gphr, Ptma, Yipf2, Pet100, Ehd2, Spns1, Taf1d, Faxc, Bmper, Plekhg4,
Ipo13, Blvra, Hmgcr, St7, Cog4, Fbxo47, Gli1, Mrnip, Park7, Derl1, Rnf141, Ank2, Bod1, Ubxn1, Eif3b, Rnf126, Tagln2, Sh3bgrl2, Fbxo46, Pi4ka, Stk11, Cdk11b, Pam, Zfyve27, Rnaset2b,
Glmn, Gbe1, Mrgbp, Pcolce, Zfand2a, Trpm1, Tpcn1, Arhgdia, Fem1c, Manbal, Lingo1, Ccdc43, E2f6, Rab32, Aspa, Ube2v2, Fkbp3, Lrrc17, Traf5, Msh6, Pum1, Gng10, Ggcx, Map2k7, Fam234a,
Zfp820, Plk4, Pdlim5, Adamtsl3, Fbll1, Ptcd2, Jak3, Tdrd3, Med13, Rae1, Cdk14, Dysf, Grem2, Ptpru, Retsat, Pdcd2l, Camsap2, Palm, Hbs1l, Ctu2, Fpgt, Anapc11, Tubgcp6, 1810024B03Rik, Sufu,
Arhgap39, Rad1, Rps12, Zfp786, Cdkn2d, Zmym2, Atp7b, Rpsa, Ccdc59, Fam8a1, Chpf2, Polq, Arc, Gm26965, Lrr1, Atxn7l1, Umad1, Cbfa2t3, Trrap, Ruvbl1, Ccnl2, Stard13, Cstad, Phtf1, Rpp14,
Lamp2, Ocrl, Camkmt, Ctdsp1, Ppm1k, Ext1, Ltbp1, Gpx4, Phb2, Dhcr24, Trmt5, Itgal, Cnot10, Ppp2r2d, Cdc37, Kdm3b, Hyal3, Ttc8, Fbxo38, H2bc21, Brd7, Mrpl21, Mettl5, Fra10ac1, Rpl18,
Mdga1, Pkig, Styk1, Armcx5, Nagk, Kat2a, Tlcd2, Slc43a3, 9430015G10Rik, Harbi1, Supt4a, Dedd, Pfn4, Elapor1, Tsr1, Rpl36, Kctd18, Flot1, Trp53inp1, Cep57, Rhoq, Psmg4, Atg13, Aldh2, Trappc9,
Nrp1, Zfp202, Eya1, Hook2, Obi1, Rpap1, Retreg2, Gorab, Pbx2, Glis1, Ncaph2, Fancd2, Hhipl1, Gm37240, Atp6v1d, B4galnt1, Tmem270, Psmc2, Ercc5, Rida, Sec16a, Myg1, Anxa2, Dcakd, Pex12,
Rffl, Rpl36a, Uqcc1, Arf3, C2, Zbtb45, Armc1, Sec22a, Sugct, Eif2ak1, Vps13b, Ctsb, Rtf2, Plagl2, Sec24a, Ankrd17, Nt5c, Drap1, Lman1, Pomk, Man2b1, Txnrd1, Gabpb2, Wdr46, Tet1,
Aff1, Cirsr, Gm6658, Pgap3, Dnajb9, Abhd4, Gramd4, Rbm39, Shcbp1, Chd9, Mrps7, Castor1, Pnpt1, Stam2, Tgfb1i1, Kdelr2, Fubp3, Clcn6, Cnot8, Mcm7, St6gal1, Ptpa, Rcn2, Mroh7, Nptxr,
Tmem220, Vcp, Sec61a1, Ddit4, Ankrd46, Ubap2, Stag3, Barhl1, Adck5, Oat, Zfyve9, Washc2, Aldh4a1, Hpca, Mc5r, Slc33a1, Trir, Hdhd3, Fkbp14, Csrnp2, Serinc4, Upf3a, Cacybp, Mki67, Bicc1,
Scrib, Zfp326, Emilin2, Nudt17, Mapk1, Vps50, Ttl, Ndufa5, Itgb3, Mettl21a, Dnali1, Ddx55, Rps8, Gm13278, Usp45, Mtrf1l, Pafah1b1, Mospd1, Mad2l2, Cyb5b, Ppcs, Fnbp4, Ddhd2, Eya3, Ppp4c,
Rpl14, Golga1, Zfpm1, Unk, Capn5, Tpi1, Map2k4, Cops4, Rps18, Ttc9c, Add3, Ddx24, Tmem108, Islr, Dnajc2, Grpel2, Bin3, Cwc22, Cklf, Apba1, Rpl5, Lrpprc, Tango2, Gstcd, Tifa,
Ndc1, Pcdhgc3, Tnfsfm13, Nt5c3b, Tpk1, Elf2, Gtf3c2, Gm20431, Pagr1b, Ifngr1, Ift52, Rrp1b, Capns1, Tpm1, Lmbrd1, Pik3c3, Asf1a, Psmd12, Lamtor3, Mthfd2l, Timp3, Prr14, Snrnp27, Prelid2, Itga9,
Ssbp2, Heatr5a, Ccdc107, Kif26b, Utp14a, Chp1, Aqr, Dpp7, Poc5, Zfp87, Snta1, Cdk10, Ptpn7, Sf1, Ninj2, Dhx35, Kmt2e, Mllt1, Galr2, Marchf5, Ndufs6, C1qtnf5, Kdm4c, Mmp16, Inava,
Zfp511, Abca1, Pom121, Commd10, Stard7, Sik3, Ifngr2, Ost4, Rrp1, Dctn3, Hspe1, Snx15, Herc1, Mvk, B3gat3, Loxl1, Grsf1, Tia1, Map3k4, Ifitm5, Ndufs3, Cmc2, Eif1a, Zfp266, Cmbl,
Dcst1, Akr1e1, Nr1h3, Hps6, Ptrh1, Zfp280b, Gng8, Ckap4, Khdrbs1, Mlst8, Virma, Pa2g4, Slc44a1, Thg1l, Tmco4, Pth1r, Mcl1, Psmd1, Ggnbp1, Rusc2, Rbbp4, Spem2, Zmat1, Cyb5d1, Cyp51,
Odad3, Smc3, Phax, Ccp110, Nomo1, Akr7a5, Megf6, Dhrs11, 9130008F23Rik, Ndufv2, Ehmt2, Dhx34, Cluh, Shroom4, Aida, Srrd, Resf1, Lmo4, Ttc33, Tet3, Dync2li1, Nde1, Golga5, Taco1, Tecpr1,
Zfp729a, Rhd, Fut8, Nxt2, Dcun1d1, Abl1, Cox15, Emc4, Rexo2, Mars1, Senp2, Pdk3, Osgin2, Qser1, Ube3b, Fhl1, Cnga3, Coasy, Fgf15, Anp32a, Atraid, Gsr, Sar1b, Epg5, Atp5f1d,
Ggta1, Arpc3, Scp2, Nab1, Tysnd1, Megf8, Atp5mf, Ntmt1, Osbpl2, Rhbdl3, Faap20, Mcm6, Pfas, Cpne5, Dnajc8, Blm, Hells, Atf6, Aurkaip1, Cavin4, Npas2, Pak1, Lancl1, Ralb, Ccdc171,
Bag5, Mrpl43, Tapbp, Pik3ip1, Atrnl1, Mrtfb, Atp6v1a, Rtca, Ece2, Abcc5, Etl4, Sec23b, Zfp945, Srek1ip1, Psmc4, Zfp395, Dhrs7, Kmt2b, Limk2, Ipo4, Glis3, Brix1, Fam199x, Asah1, Sf3b1,
Agbl5, Szt2, Cst3, Mmp14, Ddx11, Atp6v1c1, Ndufaf5, Ptk2, Serpinb9, Trmo, Zswim9, Fam216a, Thrap3, BC025920, Chchd2, Dap3, Pdgfa, Plk1, Cenpu, Akirin1, Ppp6r3, Abca8a, Iqsec1, Urm1, Snw1,
Sod1, Ttpal, Ncoa2, Ninj1, Prorp, Ipp, Adpgk, Tmtc3, Crocc, Adamtsl4, Ptgs2, Srxn1, Hlcs, Picalm, Nudt8, Poldip3, Mef2a, Efemp2, Mterf1b, Mitd1, Ankrd2, Coq2, Bet1, Msl2, Zfp398,
Tmem67, Dpt, Aph1a, Mrpl3, Trpv2, Washc5, B2m, Ube2n, Spart, C2cd3, Ing1, Scyl3, Lsm8, Dnajc14, Anxa11, Sipa1l3, Spred2, Szrd1, Prodh2, Prnd, Gon7, Bysl, Slc25a23, Wasl, Smarcd2,
Avpi1, Wdr90, Klhl42, Erbb3, Dnah17, Atpaf1, Zfp595, Aldh1l2, Ssr3, Sh3bp5l, Elk3, Rfesd, Taf1c, Tmc8, Abca2, Bax, Senp1, Fam193a, Cdc34, Mettl17, Nfe2l2, Gramd2b, Sf3b2, Wdtc1, Fgd3,
Prpf8, Dstyk, Nectin1, Hemk1, Atxn2, Zfp933, Homer1, Galnt15, Upp2, Ifitm10, Mkks, Dclre1a, Ttll7, Cox14, Cers5, Fbxl14, Dguok, Lpin3, C1qtnf1, Hs2st1, Vps28, Slc26a6, Prpsap2, Arl4d, Yju2b,
Pwwp2a, Mospd3, E2f5, Tsen15, Rbbp6, Traf2, Drc10, Klhl17, Mdp1, Banp, Exosc9, Ldlrad3, Ggps1, Zfp64, Rab6a, Gfpt1, Gipc1, Pcdhb15, Ruvbl2, Trim37, Clcn2, Adcy10, Rsl1d1, Glod4, Rps13,
Med18, Acot7, Thbd, Ier3ip1, Ddx49, Acad9, Exoc2, Cyb5a, Dnajb12, Lap3, Gtpbp4, Best1, Gtf2ird1, Atp8b2, Igbp1, Ppib, Rcn3, Morn1, Slc35e3, Mrps16, Gas6, Cyp4v3, Hsd3b7, Rbks, Snhg16,
Rnf31, Stk4, Pdlim2, Zkscan8, Ciao2b, Chst7, Rpl21, Ifitm2, Alkbh1, Galnt4, Eif1ad, Vps52, Nvl, Tnr, Lactb2, Mdm2, Elovl6, Rps6kc1, Cep120, Gpr63, Qdpr, Zfp12, Lsm1, Kctd3, Herc2,
Cpe, Atp5mc3, Ippk, Zfp451, Gm11146, Dsel, Smad1, Ciao1, Dlec1, Taf10, Vps4a, Bptf, Prcp, Entpd7, Gm6034, Dusp5, Trim36, Kpna3, Numb, Slc30a4, Cct8, Napb, Fam91a1, Tmem47, Rsf1,
Edem1, Abtb3, Btbd19, Lgals8, Cdca7l, Kmt2a, Chchd5, Htatsf1, Yars2, Gm10549, Aatf, Gm20422, Snrpb, Gtf2ird2, Gle1, Amdhd2, Myo1c, Ubb, Ncbp2, Mex3c, Faah, Amer1, Prelp, Cdc23, Ldb1,
Fto, Plekha6, Stau1, Pfkp, Med24, Sardh, Olfml3, Bnip1, Hipk4, Rpl26, Ccdc30, Pip4k2a, Tmem204, Timm8b, Thtpa, Mpo, Gtf2h3, Zswim4, Odf2, Fermt2, Cttn, Abcb7, Commd9, Pou2af3, Klhl12,
Dph3, Vps26a, Sh3glb2, Tmem267, C1galt1c1, Homer3, Dusp16, Ntan1, Gbp7, Erbb2, Zdhhc5, Tent4a, Dhx57, Sdhaf2, Mdh1b, Plbd2, Epo, Rabgap1l, Heatr1, Fancl, Idh3b, C1s1, Canx, Tgs1, Gak,
Bsg, Tcf25, Lix1l, Pigc, Hmg20a, Cenatac, Antxr2, Spred1, Czib, Gprc5a, Arhgap21, Fut10, Fibp, Rnf2, Csrp1, Poldip2, Afg3l1, Zfp952, S100a10, Tmem185b, 4930519G04Rik, Aasdhppt, St7l, Nfkb1, Klhdc4,
Mrpl52, Armc5, Ibsp, Rexo4, Lrig1, Ube2k, Elp2, Pknox1, Tubgcp4, Per2, Palld, Pih1d1, Wwc2, Acer3, Mxd1, Get4, Nol4l, Tasp1, Tent5c, Trmt11, Rhot1, Pi4kb, Rdm1, Zbtb33, Rab27b,
Zkscan3, Tcf7l2, Zfp365, Cdon, Vbp1, Trappc3, Slc7a11, Mlec, Zfp658, Etfbkmt, Ncbp2as2, Abhd10, Hsd17b13, Rcan1, Rps6ka3, Samd8, Tstd3, Dmac2, Farsa, Kif20b, Lims2, Wfs1, Hint1, Lrrc15, Tfap2b,
Fam98a, Psmc6, Kirrel1, Fam111a, Riok3, Rpl35, Mgrn1, Tatdn2, Asap2, Eid1, Pdia6, Cdca7, Mphosph10, Ajuba, Dnajc11, Ybx1, Ehd1, Braf, Capn3, Ccnj, Tmem175, Rps20, Dmac1, Map3k20, Spsb1,
Acaa2, Polb, H3-3a, Ero1b, Daam2, Kctd17, Wipf2, Gm12258, Snrpb2, Dhx40, Peg12, Ppp1r2, Hnrnpa0, Ufl1, Rfx3, Srp14, Srbd1, Zfp994, Tsc22d1, Srp19, Dis3, Ints14, Vps18, Nme6, Chst2,
Uqcc4, Pabpc4, Gse1, Rabggtb, Ankrd12, Slc9a2, Slc12a9, Gns, Kif23, Iqcg, Gbp6, Tsn, Panx3, Ift140, Dnaja1, Mgme1, Smpd1, Iqce, Samd9l, Wdr3, Uqcrq, Jkamp, Gnb1, Dusp23, Epha2,
Frat1, 3110070M22Rik, Ubfd1, Meis2, Pacrgl, Abcd1, Sipa1l1, Mettl6, Gps1, Uspl1, S100a3, Csdc2, Cux1, Ctnna3, Mcph1, Irak1, Efnb1, Nceh1, Tti1, Laptm4b, Tnfrsf19, Rpl39, Tut1, Nek7, Rwdd3,
Lima1, Neu1, Parp4, S100a13, Plag1, Uba2, Saraf, Osbpl1a, Cnot1, Ctsh, Fh1, Cox19, Gstm1, Skp1, Zc3h12b, Dgka, Sacm1l, Bdnf, Slc25a27, Mief1, Ankrd40, Sbno1, Zfp101, Cep44, Ran,
Srp68, Tbc1d22b, Slc35b1, Ezr, Rps3a1, Minpp1, Tmem185a, Inhca, Ftsj3, Gm11042, Sec14l2, Fbxl7, Lnpep, Polr2l, Foxred2, Rb1cc1, Stard9, Pnrc1, Pcyt1a, Cyth1, Gtf2a2, Alg6, Gga3, Smim11, Plcxd2,
Rere, Atrn, Zkscan5, Zfp663, Pgd, Akt3, Akr1b10, Arf2, Nol10, Spata2, Dnajc4, Mkx, Gm29609, Hspg2, App, Rai1, Gng12, Ovca2, Wdr45, Rnf19b, Mef2c, Smo, Ctr9, Mrpl9, 1700001O22Rik,
Sharpin, 2310022A10Rik, Blmh, Las1l, Efcab7, Rcor2, Pex1, Ltn1, Smad2, Rap1gap, Sat1, Rpl32, Arl15, Dmwd, Mpp7, Pex11b, Apoo, Mtmr2, Gm28308, Fas, Dnajc15, Plpp3, Pla2g2c, Lta, Ccdc9,
Spag4, Plekhg2, Xrcc6, Taf4, Senp5, Klhl10, Pgm2, Iscu, Hycc2, Ptprm, Tssk6, Pgs1, Hsp90aa1, Fdx2, Csnk2a1, Tgfbrap1, Mmp11, Eif3l, Psmd8, Fbxw8, Hsph1, Med13l, Ccdc85c, Ipo9, Klc1,
Ppp1r11, Prkacb, Nudt5, Fbl, Dtwd1, Cox6b1, Hspb7, Cic, Etfdh, Nfya, Wdr82, Baiap2, Ripor1, Tcf4, Arid5a, Fcf1, Gm49342, Hmg20b, Dnaaf19, Prkaca, Ipo8, Nprl3, Trpv4, Gja4, Axin2,
Swi5, Gask1b, Wdr5, Lonp1, Lsm2, Fam20c, Angptl4, Smim12, Pdcd11, Nudt2, Ptcd1, Islr2, Pros1, Ifitm1, Rbm25, Scamp1, Ift70b, Helq, Nr2f6, Gapdh, Sez6, Stk38, Chtop, Plod3, Akt2,
C8g, Lrrc59, Sesn3, Xab2, Pmpcb, Dvl2, Prrt4, Slc8a3, Nup85, Wif1, Pdcd7, Dnai7, Ubxn8, Lgals9, Nop9, Alkbh3, Plxna2, Slc10a3, Mrpl50, Bcl2l1, Prdx5, Rpl13a, Pmpca, Ncam1, Slf2,
Actr10, Amd1, Kyat3, Ube2f, Adra1d, Arhgef10l, Cwf19l2, Trim16, Trnau1ap, Pdxk, Ppid, Zmym3, Osbpl5, Exoc5, Bscl2, Zc3h14, Slc36a1, Napepld, Moap1, Crebrf, Hoxa7, Cstf3, Cdk9, Tab1, Mcm3,
Mturn, Nacc2, Slc7a6os, E4f1, Polr1b, Gtf3c5, Maged1, Ano8, Mtcp1, Tpbg, Zeb2, Srcap, Reep3, Hykk, Agap3, Yme1l1, Bcl6, Psap, Apool, Wipi1, Cyp39a1, Spring1, Pitrm1, Ebag9, Cbx4,
Fbxw10, Mesd, Rabep1, Tm9sf4, Zfp28, Glyr1, Zfp90, Cdk13, Jade3, Cyb561a3, Stag2, Acad8, Myo1a, Snx16, Rad23b, Slco3a1, Als2, Nos1, Sesn2, Gm26620, Kmt5b, Tex30, Sod2, Mtf2, Rhot2,
Tceal9, Mrm3, Rnf44, Pdrg1, Tomm7, Golt1b, Vps37c, Phf1, Taf9, Smarcc2, Hdgfl3, Tsc22d2, Ddx46, Catsperd, Limk1, Ppm1g, Rpusd3, Extl2, Becn1, Ubtd2, Wfikkn2, Csgalnact1, Mro, Slc35e4, Ssr2,
Rpusd2, Pask, Ccdc22, Kif2c, Rpp25l, Lmbr1l, 4930503L19Rik, Eif4enif1, Poli, Ubald1, Tubgcp5, Gde1, Mapk1ip1, Slc25a3, Pik3r2, Txndc15, Atg10, Taf1b, Bola2, Atp5pd, Hdhd2, Wdr74, Rad9b, Pafah1b2, Epb41l4b,
Cdpf1, Rwdd2b, Ist1, Gm21974, Nop10, Ier2, Siva1, Zbtb7a, Angel2, Zcchc10, Fam171a2, Nod1, Eif2s2, Mib2, Pole3, Bok, Polr2m, Cachd1, Vmac, Bin1, Itga8, Atg16l1, Brd2, Spin4, Timmdc1,
Morf4l2, Nono, Capzb, Pdzd9, Hapln1, Gpr19, Uap1l1, Lef1, Plpp1, Zfp319, P2rx3, Hspa12b, Arhgap23, Dnai2, Rbm12, Cdkn2c, Tmem214, Irak2, Cog7, Rfx2, Dcaf6, Apol7a, Strip1, Nup188, Lrrc40,
Odad4, Tph2, Nbn, Cemip, Zdhhc4, Arhgef11, Jarid2, Ptpn22, Plekhf1, Zfhx3, Gtpbp3, Flna, Tprkb, Nup133, Dync1i2, Yjefn3, Hdac1, Rassf5, Sec13, Tmem126a, Kctd15, Actr5, Rab27a, Zfp236, Anapc10,
Dab2, Lss, Adamts17, Anapc7, Keap1, Btrc, Ikbkg, Crispld2, Usp21, Ext2, Mgat5b, Uqcrc1, Ndufb6, Pear1, Mob3a, Adrm1, Polr3k, H2aj, Fgd5, Gng7, Ccser2, Stx8, Mrpl24, Rab11a, Cdk5r1,
Ddx18, Cdc26, Wdr59, Serpinb6b, Dip2a, Ttc23, Zdhhc17, Brd10, Foxl2, Bcl6b, Fam90a1b, Tmem44, Psmb8, Rdh14, Tyw3, Mtg1, Cyp1b1, Egr2, Otub2, Mbnl1, Nop2, Hagh, Kiss1r, Snx11, Usp18,
Slc48a1, Asb7, Noc3l, Qtman, Txn2, Sec16b, Mxd3, Shmt1, Nsun6, Cmklr1, Ube2v1, Slc37a3, Gfod1, Psmd3, Tpp1, Trim56, Ndor1, Ccdc63, Pak4, Fbln7, Pla2g15, Mogs, Mrpl17, Psmc1, Apba3,
Rasd1, Glipr1, Rnf113a1, Nr2c1, Alg14, Imp4, Man2b2, Nosip, Mad2l1bp, Epn1, Nfxl1, Rmnd1, Cenpp, Snrk, Abcb10, Cyb561d1, Rhbdd2, Rab1a, Nat9, Gpr155, Pyroxd2, Svbp, Ikzf2, Klhl9, Rprd1b,
Plxna3, Tle2, Wdfy2, Asap1, Tatdn3, Nhlrc3, Pura, Zc3h15, Evi5, Mtx1, Nmral1, Slc1a4, Adamtsl2, Psmb7, Irgm2, Cope, Fgd6, Ppp1r37, Prkcsh, Micall1, Gm42878, Foxn3, Ppp2r2a, Krt86, Plod1,
Podnl1, Slc38a6, Nras, Cox5b, Lmtk2, Ccdc62, Ctsl, Lpar1, Elf3, Myl12b, Xpo4, Ywhae, Csk, Cmas, Mterf3, Pdpk1, Rab3d, Zbtb12, Large1, Ift22, Nkap, Lamp1, Fosb, Mmgt1, Hexim2,
Ncbp3, Mrpl46, Atp5mj, Etaa1, Pkm, Ilf2, Ddx54, Urb2, Atp13a1, Snd1, Osr2, Cbl, Pced1a, Synj1, Dpysl2, Dennd2c, Cdca2, Camsap1, B4galt1, Meis1, Churc1, Cox10, Msrb3, Dcp1b, H1f4,
Dhcr7, Lrrc45, Emp1, Smad7, Gpc6, Slc4a3, Calm3, Scrt1, Steap1, 1700069L16Rik, Mrpl15, Fbxo22, Crybb3, Septin7, Tfe3, Svil, Tmem63a, Tmem8b, Etnk1, Mtif3, Slc25a15, Faf1, Tmem127, Gsk3b, Herc3,
Dpf2, Pkn2, Clcn3, Snx5, 1700064H15Rik, Npcd, Ccdc28b, Ik, Gnai2, Tnks2, Golga3, Olfm1, Tmie, Hspbp1, Zfp111, Tfip11, Twnk, Pjvk, Crebl2, Yipf1, Kansl3, Ubl3, Apobec1, Zfp36l2, Dlg3,
Wdr38, Phkg1, Tspan14, Rtl3, R3hdm4, Aaas, Slc35b2, Mthfd1l, Nxf1, Zbtb9, Cep131, Znrf1, Ccdc146, Clptm1, Ebp, Zfp606, Elovl1, Zdhhc13, Nol8, Tenm4, Coro7, Vcpip1, Laptm4a, Alg13, Ciao3,
Zmym5, Emx2, Ngly1, Traip, Dmtf1, Eef1akmt4, Nus1, Cdk1, Sgo1, Tssc4, Elp3, Plin3, Cdk5, Polr3f, Ccnf, Smim10l1, Catip, Gm9936, Itpk1, Zwilch, Rnf26, Nol12, Qsox1, Cars2, Serinc5,
Prss32, Zfp518a, Etv6, Kbtbd4, Apbb2, Ccdc73, U2surp, Coq8a, Cep170, Taf6l, Prag1, Fbxl9, Ccng2, Rnf11, Xpr1, Ctcf, Mterf4, Apc, Setd7, Slc16a4, Dnttip2, Lsm14a, 4930519P11Rik, Asic3, Sec61a2,
Atg16l2, Caprin2, Gbp4, Tcaf2, Ets1, Itgav, Oaz1, Tsen54, Rassf1, Nfic, Crlf2, Yif1b, Chst12, Vti1a, Rbm12b1, Dennd1a, Bend6, Atp5mc2, Lrp6, Ankrd10, Chd7, Ap2s1, Med9, Prdm4, Zfp846,
Kdm4d, Sfpq, Akt1, Ccdc88a, Ppm1h, Rassf2, Scap, Rars2, Pcna, Zfp865, Tbc1d14, Fam178b, Actr6, Fkbp9, Pus1, Smim30, Nbea, Nedd4, Eif2ak2, Rbms2, Pheta1, Uqcrfs1, Ckap5, Ccn2, Rassf7,
Mtif2, Trim25, Stpg4, Smyd3, Cfap210, Brox, Mrps18a, Nmbr, Syne3, Ei24, Anln, Ap1m1, Alkbh8, Cit, Tbc1d9b, S100a4, Krtap1-5, Lrrc75a, Clasrp, Zfp62, Eif2s1, Pfn1, Jagn1, Eif3a, Angptl2,
Otop2, Med28, Synm, N4bp2, Aldh3a1, Idh1, Ap5z1, D930048N14Rik, Pde8a, Tnfaip1, Tex14, Mat2a, Fzd2, Lmo7, Cemip2, Tab3, Ccdc97, Eeig2, Timm23, Il2rb, Aacs, Rrs1, Fbp2, Gngt2, Rbm38,
Kbtbd2, Tmem121b, Atxn10, Bmpr1a, Cltc, Lgals3bp, Tmem167, Siae, Ecm1, Nab2, Pik3ca, Fam76b, Ro60, Cox8a, Eri3, Chmp3, Kcnab2, Tbc1d12, Slc41a1, Med15, Zkscan6, Lrrc27, Rcor3, Kctd6, Chordc1,
Rpgrip1l, Slc16a11, Niban1, Adamtsl5, Tubb2a, Wdr36, Nsmce2, Tpm4, Ube2i, Rps11, Tmem95, Trp53rka, Cacna1c, Bcl2l13, Rtn4ip1, Impact, Dglucy, Vps37b, Thap4, Nop14, Txnrd2, Ift54, Itpr3, Ppp1r7, Eif2b3,
E130116L18Rik, Rps17, Rora, Otud6b, Rasl11b, Acox3, Ephb1, Txn1, Pan3, Ciart, Gm10762, Map3k6, Chmp4b, Drg1, Madcam1, Sash1, Ap5m1, Cfap46, Dmp1, Ppp1r12b, Ccdc92b, Timm10, Ca7, Coil, Ddx50,
Mphosph8, Muc1, Ahctf1, Tmem186, Pag1, Mtor, Slc12a4, Ppp4r3b, Yes1, Scrn3, Lrrc3c, Unc5c, Col16a1, Mettl13, Slc1a2, Rbx1, Rab14, Phkg2, Farp1, Zfp91, Psmb2, Pde4d, Mtss2, Ncoa5, Alg2,
Rap1b, Aatk, Gpn3, 4930524J08Rik, Rab44, Borcs5, Hadha, Pno1, Pradc1, Bmf, Rrp12, Nupr2, Rabgap1, Ttyh2, Dffb, Tmem106c, Cdc27, Tex264, Oxld1, Cdk19
